# hydrogen peroxide channel activity

Organism: Sus scrofa
Source: Gene Ontology annotations
Aspect: molecular function
Evidence codes: IEA electronic annotation

Enables the energy-independent facilitated diffusion of H2O2 through a transmembrane aqueous pore or channel.

Genes annotated directly (2):
- AQP1 (aquaporin 1): enables, IEA
- AQP11 (aquaporin 11): enables, IEA

Identifier: GO:0140070
Parent terms: is a channel activity
